cell migration involved in kidney development
Danio rerio, ZFIN single-gene phenotypes, by affected structure or process

The orderly movement of a cell from one site to another that will contribute to the progression of the kidney over time, from its formation to the mature organ.

Identifier: GO:0035787
Parent terms: is a cell migration; part of kidney development
Child terms with annotated genes: cell migration involved in metanephros development (1)
Aspect: biological process

Genes whose perturbation gives this phenotype (3):
- camk2g1 (calcium/calmodulin dependent protein kinase II gamma 1): (disrupted) WT + MO1-camk2g1 ZDB-PUB-110719-12
- gli2a (GLI family zinc finger 2a): (disrupted) gli2a<ty119/ty119> ZDB-PUB-000824-1
- noto (notochord homeobox): (disrupted) noto<n1/n1> (AB) ZDB-PUB-000824-1
